Organism: Homo sapiens
Source: MSigDB 2026.2.Hs, Human Phenotype Ontology

Members (28):
- RC3H1 (ring finger and CCCH-type domains 1)
- GATA2 (GATA binding protein 2)
- PIK3CD (phosphatidylinositol-4,5-bisphosphate 3-kinase catalytic subunit delta)
- ELANE (elastase, neutrophil expressed)
- TAFAZZIN (tafazzin, phospholipid-lysophospholipid transacylase)
- PIK3CG (phosphatidylinositol-4,5-bisphosphate 3-kinase catalytic subunit gamma)
- COPZ1 (coat protein complex I subunit zeta 1)
- DDX41 (DEAD-box helicase 41)
- ARPC5 (actin related protein 2/3 complex subunit 5)
- IKBKB (inhibitor of nuclear factor kappa B kinase subunit beta)
- NRAS (NRAS proto-oncogene, GTPase)
- AK2 (adenylate kinase 2)
- CLPB (ClpB family mitochondrial disaggregase)
- GFI1 (growth factor independent 1 transcriptional repressor)
- SRP19 (signal recognition particle 19)
- IRF8 (interferon regulatory factor 8)
- FLT3LG (fms related receptor tyrosine kinase 3 ligand)
- OTULIN (OTU deubiquitinase with linear linkage specificity)
- G6PC3 (glucose-6-phosphatase catalytic subunit 3)
- SEC61A1 (SEC61 translocon subunit alpha 1)
- WAS (WASP actin nucleation promoting factor)
- CARD11 (caspase recruitment domain family member 11)
- TMEM63B (transmembrane protein 63B)
- RBSN (rabenosyn, RAB effector)
- TCIRG1 (T cell immune regulator 1, ATPase H+ transporting V0 subunit a3)
- SRP68 (signal recognition particle 68)
- ZNFX1 (zinc finger NFX1-type containing 1)
- RAC2 (Rac family small GTPase 2)

Set: HP_ABNORMAL_MONOCYTE_MORPHOLOGY
Abnormal monocyte morphology. Any structural anomaly of a myeloid mononuclear recirculating leukocyte that can act as a precursor of tissue macrophages, osteoclasts and some populations of tissue dendritic cells. []
Exact source: HP:0012144
